GO term: exon-exon junction complex
Species: Gallus gallus
Database: Gene Ontology annotations
Description: A multi-subunit complex deposited by the spliceosome upstream of messenger RNA exon-exon junctions. The exon-exon junction complex provides a binding platform for factors involved in mRNA export and nonsense-mediated mRNA decay.
Identifier: GO:0035145
Synonyms: EJC; exon junction complex
Parent terms: is a nuclear protein-containing complex
Child terms with annotated genes: exon-exon junction subcomplex mago-y14 (1)
Aspect: cellular component
Evidence codes: IBA biological aspect of ancestor; IEA electronic annotation; ISS sequence or structural similarity

Genes annotated directly (4):
- A0A8V1A3N8: part of, IBA
- CASC3 (cancer susceptibility candidate 3): part of, IEA; IBA
- TDRD3 (tudor domain containing 3): colocalizes with, IEA; ISS
- UPF2 (UPF2 regulator of nonsense mediated mRNA decay): part of, IBA; IEA

Genes annotated directly: part of, IEA (4):
UPF1, MAGOH, UPF3A, UPF3B

Genes annotated directly: colocalizes with, IEA (4):
PNN SMG6 SRSF1 THRAP3
